Transcription factor: KDM2A (lysine demethylase 2A)
Species: Homo sapiens
Database: ChEA3 tissue library, adipose
Content: genes co-expressed with the factor in samples of this tissue

Co-expressed genes (299):
BAZ2A, SRRM2, BRD2, SNRNP200, GPATCH8, MED12, MEF2D, ZNF142, MLLT6, PHF2, SETD5, SMARCC2, ACIN1, MAU2, ARHGAP17, POLR2A, DIP2A, ASXL1, SF1, TMEM63A, GGA3, USP36, PHF8, MLXIP, ZNF592,
PHF21A, SFSWAP, KANSL3, SUPT6H, GABBR1, NUP214, SETD1B, FHIP1B, SLC9A8, PRRC2B, SRRM1, TENT4A, WWP2, PLCG1, HNRNPUL1, CTNND1, ZNF276, SIN3A, KDM3B, CCDC88C, CELF1, SPEN, LARP1, GARRE1, MAML1,
MAP4, POM121, CMIP, WASF2, NLRP1, POGZ, SMG7, DIDO1, JMJD7-PLA2G4B, WIPF2, ARID1A, PHC1, ABR, ZNF532, IKBKB, TTLL3, KMT2E, MBD6, DENND4B, SUGP2, SRCAP, EHBP1L1, TNRC6A, CRTC2, WWC3,
PCDH1, CDC42BPB, NXF1, SF3A1, MSN, BICRAL, NSUN5P1, ADD1, NOL4L, PPP1R13B, ELF4, ATXN2L, CAMTA2, CSNK1D, EP300, ECE1, PML, CREBBP, POM121C, HIP1, NCBP3, MTCL2, CPSF7, NCOA1, LENG8,
NPIPA1, STAG3, ZHX2, RNF44, SP2, KMT2D, NPIPB5, VPS39, MARF1, SYNRG, RERE, DAAM2, PRPF8, MINK1, RAPGEF1, UBAP1L, SLC23A2, ZFP36L1, HDAC7, PHF12, WASH5P, GATAD2B, ILF3, PHACTR4, PRRC2A,
MCM3AP, MPRIP, ARHGAP27, DNHD1, CYTH1, ZNF384, INTS3, FUS, AKNA, PXN, TNS2, TLN1, DCAF5, NOVA2, PITPNM2, GIT2, ARHGEF1, PACS1, ARHGEF11, PBX2, FAM193A, EPAS1, NPIPB4, ZMIZ1, CLK2,
WNK1, DCHS1, KANSL1, NCOA6, TAF4, ITPKB, SYNGAP1, GRIPAP1, ATG16L2, NBEAL2, ARAP3, MYO18A, GSE1, SEC14L1, MDC1, ACVR1B, KHNYN, SON, CEP164, ATN1, PHLDB1, MED15, PKP4, ANKZF1, HECTD4,
ARNT, SEC31B, ZCCHC14, ADAR, SAFB2, GAB2, BRD4, SLC44A2, CTDSP2, AP000347.2, PRKD2, STAG3L5P, SYVN1, PIK3C2B, STARD9, PUM1, STAT6, TGOLN2, ZMIZ2, HGSNAT, SLIT3, KIF21B, INPP5D, SHROOM4, GON4L,
SETD1A, MAN2A2, ALS2CL, NUMB, NOTCH4, LMBR1L, ZNF862, TRPV1, C2CD2L, ANKHD1-EIF4EBP3, RP11-206L10.2, TEP1, TRAK1, LY6G5B, PROSER1, EP400P1, ANKRD11, GGA2, TTC7A, ANKS1A, DNM2, TRIM66, MAP4K2, STX16-NPEPL1, IQSEC1,
EWSR1, LARP4B, STX16, KIAA1671, SUN1, DCAF7, CBL, CRAMP1, GIGYF1, SEC16A, MAP3K14, ZNF366, TNPO2, INPP4A, KMT2A, DVL3, MICAL3, ADGRG1, RAPGEF3, PAN2, SPRED2, FAM193B, NR2C2, NHSL2, FGFR1,
SYNJ1, STK10, SLC12A9, RABL2A, BCOR, POLE, POU6F1, ADCY4, ATXN1L, GOLGA8A, MED14, GIT1, NUMA1, PRDM2, ROBO4, MYO15B, ARHGEF10, MTMR3, OTUD4, MBD1, ATP11A, SAMD4B, CTCF, AEBP1, SNX33,
RBPMS, MAML3, QRICH1, ZNF609, UVSSA, PIGG, PRPF3, ETS1, NFE2L1, GTF2IP20, SCAF4, MKNK1, XPO7, GABRE, KLF7, CCNL2, ARHGAP1, CBFA2T2, SCN4A, SIDT2, MECP2, MTSS1, KAT6A, MCF2L
